Organism: Homo sapiens
Source: Harmonizome dataset GO Biological Process Annotations 2025
Set type: biological process
Association: gene-biological process associations from curated gene annotations
Measurement: association by literature curation

Genes (8):
HPRT1, NT5C1A, AMPD3, PRTFDC1, NT5E, NT5C2, XDH, PPY

Gene list: purine ribonucleoside monophosphate catabolic process
The chemical reactions and pathways resulting in the breakdown of purine ribonucleoside monophosphate, a compound consisting of a purine base linked to a ribose sugar esterified with phosphate on the sugar. (Gene Ontology, GO_0009169)
Link: http://amigo.geneontology.org/amigo/term/GO:0009169
